Organism: Homo sapiens
Source: miEAA, miRPathDB GO Biological process mature

microRNAs (4):
hsa-miR-18a-5p, hsa-miR-363-5p, hsa-miR-29c-3p, hsa-miR-6745

microRNA set: skin morphogenesis
